Disease: factor XIII, A subunit, deficiency of
Species: Homo sapiens
Database: GenCC gene-disease validity submissions
Identifier: MONDO:0013187

Genes (1):
- F13A1 (coagulation factor XIII A chain): definitive (autosomal recessive, ClinGen) PMID:1353995 PMID:1644910; strong (autosomal recessive, Labcorp Genetics (formerly Invitae)) PMID:20096014 PMID:21640452; definitive (autosomal recessive, Laboratory for Molecular Medicine); strong (autosomal recessive, PanelApp Australia) PMID:1644910 PMID:7727776
